cartilage condensation
Homo sapiens, Gene Ontology annotations

The condensation of mesenchymal cells that have been committed to differentiate into chondrocytes.

Identifier: GO:0001502
Parent terms: is a cell aggregation; part of skeletal system morphogenesis; part of cartilage development
Aspect: biological process
Evidence codes: IBA biological aspect of ancestor; IDA direct assay; ISS sequence or structural similarity; TAS traceable author statement

Genes annotated directly (7):
- SOX5 (SRY-box transcription factor 5): involved in, ISS
- MGP (matrix Gla protein): involved in, TAS PMID:9916809
- BMP1 (bone morphogenetic protein 1): involved in, TAS PMID:3201241
- SOX9 (SRY-box transcription factor 9): involved in, ISS
- OTOR (otoraplin): involved in, IBA
- WNT7A (Wnt family member 7A): involved in, IDA PMID:17202865
- SOX6 (SRY-box transcription factor 6): involved in, ISS
